norepinephrine
Homo sapiens, DrugCentral

Targets (12):
- DRD2 (dopamine receptor D2): pKi 5.89; gpcr
- ADRA2C (adrenoceptor alpha 2C): agonist; mechanism of action; pKi 7.2; gpcr
- ADRA1B (adrenoceptor alpha 1B): agonist; mechanism of action; pKi 4.69; gpcr
- ADRA2A (adrenoceptor alpha 2A): agonist; mechanism of action; pKi 7.18; gpcr
- ADRB3 (adrenoceptor beta 3): pKi 5.367; gpcr
- ADRA1D (adrenoceptor alpha 1D): agonist; mechanism of action; pKi 7.4; gpcr
- ADRA1A (adrenoceptor alpha 1A): agonist; mechanism of action; pKi 5.82; gpcr
- ADRB2 (adrenoceptor beta 2): agonist; mechanism of action; pKd 5.4; gpcr
- SLC6A3 (solute carrier family 6 member 3): pKi 5.071; transporter
- ADRA2B (adrenoceptor alpha 2B): pKi 6.48; gpcr
- DRD1 (dopamine receptor D1): pKd 4.3; gpcr
- ADRB1 (adrenoceptor beta 1): agonist; mechanism of action; pKi 6; gpcr
